Kinase: PRKCD (protein kinase C delta)
Species: Homo sapiens
Database: KEA3, mentha library
Content: binding partners from mentha

Interacting proteins (106):
ABL1 ACTBL2 ADAM9 AFAP1 APP ART3 BCLAF1 BUD13 C1QBP CARD11 CDCP1 CHD9 CHUK CWC15 DAB2 DHX16 DIABLO DYNC1H1 ELAVL1 EP300 FXR1 FYN GABRA1 GAP43 GNA12
GNA13 GRM5 GSK3A H1-1 H1-5 H2BC12 HDAC5 HSP90AA1 HSPA4 HSPB1 IBTK IKBKB IL32 IL6ST INPP5D INSR IRAK1 IRS1 ITGB2 ITPR1 KLF4 LYSMD2 MACF1 MALT1 MCM7
MTOR MUC1 NCF1 NCF2 NFE2L2 NGEF NOTCH1 PDP1 PDP2 PDPK1 PHB1 PIK3CB PLD2 PLSCR3 PPP2CA PPRC1 PRKCB PRKCD PRKCQ PRKDC PRP4K PSME3IP1 PTGES3 PTK2B PTPN22
PTPN6 RANBP10 RANBP9 RASGRP3 RIPK4 RPL37A SHC1 SNCA SP1 SPI1 SQSTM1 SRC STAT1 STAT3 TIAM1 TKT TNFRSF1A TOP2A TOP2B TP53 TP53INP1 TP63 TRAF6 TRAPPC13 TRIM41
TRO VCP VHL YWHAG YWHAZ ZBTB35
